# Top 500 downregulated genes for SARS-CoV-2 infection in human sclera from GSE164073

Organism: Homo sapiens
Source: Enrichr library COVID-19 Related Gene Sets 2021
Set type: gene sets from coronavirus studies: infection signatures, host interactors and screen hits
Resource: https://maayanlab.cloud/covid19/

Genes (488):
SOCS2, SPCS3, SNAI1, SLC8A1, ARNT2, JPT2, CDK1, EVA1A, SCARF2, SSB, ARSJ, ANKH, PCSK2, ACTG1, NPR3, SFRP1, AURKB, SPRYD3, NANS, BUB1, LMOD1, SUSD2, ID1, PRPS1, VAV3,
TMT1B, SELPLG, GINS2, MAGI1, DDAH1, RASL10B, PTK2B, ENDOD1, ATAD2, LEPR, AFAP1, ERCC6L, PENK, KAZN, TENM2, NCAPG2, PRAG1, SLC44A2, ANGPTL2, SPC25, CABLES1, EPHA2, LMNB2, ID3, GPC4,
CRLF1, SLC25A4, PLXNA2, SHCBP1, HPD, CDCA3, HSPB6, INMT, CDCA8, FZD1, SPHK1, HSPB1, SKP2, MYOM1, FANCI, MAP1S, SOX8, CMKLR1, NUSAP1, MYH10, ANLN, NCS1, BCAR1, FERMT2, BCOR,
MFAP5, ADAMTS12, DACT1, TP53I11, SH3RF1, SDC2, TM4SF1, SLC40A1, ATP10A, FGFR3, WWC2, PFKFB3, GMPR, CLIC5, ARID5A, TNFAIP1, MGLL, TTK, LBH, DTL, MCM8, SHROOM3, KIFC1, LASP1, TCF19,
LYPD6, GNA11, TGM2, DEPP1, CSRP1, NEDD9, PDLIM7, IGFBP4, MAGED1, GADD45B, LATS2, FMN2, MCM2, DUSP5, FLNB, IL11RA, CHSY3, RHOBTB3, HDAC5, NOG, CDC20, ACTC1, SMAD6, RAI1, CAMK2N1,
ARHGAP23, CCND3, FANCA, WTIP, NPAS1, ACTB, RAMP1, ANXA6, GTSE1, SIPA1L1, TOX, BDNF, ZYX, DMPK, PDE4D, CRIM1, RALY, CTNNAL1, HSPA8, RASGRP2, KCNB1, DOT1L, MAP3K14, KCTD12, SYT15,
MPRIP, PEA15, OLFM2, FGFRL1, ITGA8, RCAN2, VTN, VCL, UBE2S, KCNK3, CDC42EP1, GCNT4, PGK1, PSG5, COL8A1, COXFA4L2, TLE2, SPRY4, GREM2, LMNB1, CENPE, P3H2, SARM1, TLN1, TUBB4B,
SLC29A1, ADAMTSL4, ADCY6, PSG4, ENAH, ISG20, MRAS, CDK2, SORBS1, CRABP2, ZNF367, NHERF2, CALD1, KRT18, ACAN, MNMIP1, MALL, PCBP4, FAM111B, GPR4, LIMCH1, PPP1R13L, KIF2C, PVR, PFKP,
CCNYL1, ROR1, PLA2G2A, NACC1, DIAPH3, MYO1B, MAD2L1, TK1, PDE4B, NXPH3, CDKN2C, HEYL, TACC3, ASF1B, FGF7, HSP90AA1, MYADM, MDGA1, NR4A1, SLC20A1, MAP2K3, BAMBI, GRAMD2B, CHAF1B, ACOT7,
ITPRIP, MET, FZD4, OSBPL9, NMU, CHSY1, GYS1, GCHFR, LRRC32, MCM10, PAQR4, MYL6, MCM3, RAB3B, DLC1, LIMS2, CTNNA1, RANGAP1, RIMKLB, ITGBL1, FBLN5, FHL1, PGM1, UHRF1, JPT1,
MTMR10, TMEM130, WFDC1, ITGA7, INAFM2, DRD2, PKMYT1, ARHGEF17, ITGA3, SKA1, PLS3, GAS1, ADGRE5, RNASEH2A, TRIP13, PTGS2, FSTL3, SRF, KAZALD1, HK2, ARPC5, DAAM2, POLE, PACSIN3, SLC2A1,
PLAT, FGL2, MKI67, KRT7, MCAM, IQGAP3, SCUBE3, MCM6, PPP1R3C, MICAL2, CCNB1, CLSPN, TPX2, ADIRF, FHL2, RHOC, TCEAL3, CRIP1, SYPL2, UBE2C, TUBA1C, PIMREG, WDR62, ACTN1, RHOB,
CAVIN1, PDLIM5, FGFR2, NAB2, MCM4, PXDC1, NID2, NOTCH3, HNRNPAB, RECQL4, RNF141, SLC16A3, SPC24, HSPA2, ADM, MYBL2, CCNE2, TYMS, TPI1, KRTAP1-5, FEN1, RACGAP1, NCAPG, MCM5, EFEMP1,
CDC6, MYL12B, OXTR, TAGLN, KLF6, MYO1E, ADARB1, PRRX2, CORO1C, SHISAL1, PPME1, RRM2, FGF5, THBS1, MBP, MCM7, NXN, COL8A2, ATP1B1, NCAPD3, CORIN, CHAF1A, TUBB, SLC4A2, CDC25A,
KCTD20, TOP2A, LDHA, PLEKHG2, MYL9, TNS1, TPD52L1, CEP55, MYO10, GIPC1, THSD4, WNT2B, INPP5A, RECK, BIRC5, MYL12A, ANKRD1, SH2B3, HAPLN3, TINAGL1, ATP8B1, NFASC, KLF2, KIF22, TPM2,
VGLL3, ADAM19, TGFB1, WDR1, OTULINL, PFKL, PIP5K1A, GPRC5A, DIAPH1, LMO7, TPM1, ATOH8, CCND1, EFHD1, SPAG5, EHBP1L1, AURKA, PGAM1, IDH2, FLNA, TUBB6, MYO1C, ATP2A2, VSIR, MYH9,
SAMD11, ANKRD6, SDC3, TNFRSF12A, PYGM, LOXL3, BMP4, IGFBP2, PRC1, SPON2, EZR, AFF3, CEMIP, ZNF469, MAMLD1, TIMP3, PLAGL1, A2M, EYA2, PHACTR2, ADAMTS7, ALDH1A1, VASP, RIMS1, DEPDC1,
GLS, WNT5B, MTCH1, FSCN1, SEMA3B, KANK1, IL7R, LMCD1, SYT12, GINS1, ACTN4, PISD, RAI14, CCNA2, STIP1, FLNC, ADRA2A, NAV3, SEMA7A, NTMT1, PICALM, PKP4, DOCK10, DUSP1, CNN2,
SLC7A5, EHD1, KCTD15, CSPG4, PITX2, CRIP2, FZD5, AMOTL2, CRYAB, AQP1, CFL1, CNN3, SMAD9, RCAN1, NUP188, GALNT1, KIF23, TMEM214, KRT19, DAPK1, AARD, CDCA5, LIG1, DBNL, ZWINT,
LEP, SLC10A3, ACTA2, ARHGDIA, CKB, RASAL2, RGS4, CTPS1, MFGE8, OLFML3, HSPB7, YWHAH, EMILIN2

Study: GSE164073
